# GO0031998 regulation of fatty acid beta oxidation

Organism: Homo sapiens
Source: miEAA, miRWalk GO mature

microRNAs (15):
hsa-miR-1-3p, hsa-miR-100-5p, hsa-miR-144-3p, hsa-miR-155-5p, hsa-miR-16-5p, hsa-miR-181b-5p, hsa-miR-193b-3p, hsa-miR-30c-2-3p, hsa-miR-320a-3p, hsa-miR-335-5p, hsa-miR-505-5p, hsa-miR-744-5p, hsa-miR-93-5p, hsa-miR-99a-5p, hsa-miR-99b-5p
